Transcription factor: MAX (MYC associated transcriptional regulator X)
Organism: Homo sapiens
Source: UniBind robust binding sites (part 10 of 11)
Method: ChIP-seq peaks with a well-placed motif match, within 1000 bases of a transcription start site; from most of the collection's experiments

Genes with a site, most supported first, continued:
PRF1, PLA2G12B, RNU6-833P, CFAP70, ENSG00000235316, GLUD1P3, AC018511.1, AL731568.1, COX6CP15, ENSG00000277981, H2AZP5, AL731555.1, AC010163.3, AC010163.2, AC012560.1, AL356753.1, RPS12P18, MBL3P, SFTPD, ENSG00000227515, PLAC9, RPS12P2, SH2D4B, AC010157.2, GHITM,
AL603756.1, CERNA2, GPR15LG, ENSG00000280134, OPN4, ENSG00000289258, ENSG00000270874, MIR4678, AL138767.2, ENSG00000275693, AL157394.3, ENSG00000280560, ENSG00000252993, LGI1, AL157396.1, AL139124.1, ENSG00000276490, RNU6-271P, MIR607, HPSE2, ENSG00000257582, NANOGP6, AL133215.1, LINC03191, ACTR1A,
RPS15AP29, AL121929.2, SH3PXD2A, MIR609, GSTO1, LINC02620, SORCS3-AS1, AL731574.1, AL589166.1, SORCS1, RNA5SP327, AL136368.1, BBIP1, SHOC2, ENSG00000288938, MIR6715A, MIR6715B, AL158212.5, ENSG00000234393, NHLRC2, DCLRE1A, ENSG00000230165, RPL15P13, ENSG00000227096, VAX1,
MIR3663HG, MIR3663, SLC18A2-AS1, RPL17P36, ENSG00000236762, AC009988.1, AC025947.1, RNU6-728P, SPADH, DMBT1L1, AL160290.1, AL357127.1, AC068058.1, ENSG00000288757, ENSG00000232334, AL513190.1, FAM53B-AS1, AL158166.1, ENSG00000232259, AL355531.1, FP565171.1, AL162274.1, ENSG00000234311, ENSG00000232903, LINC01168,
ENSG00000289039, VENTX, MIR202HG, MIR202, ECHS1, AL161645.1, SYCE1, AL731769.2, AC137894.1, ENSG00000279672, AP006623.1, MUC5AC, IFITM10, MRPL23, LOC105376520, CARS1, AC108448.3, AC108448.1, TRPC2, ART1, OR55B1P, TRIM21, ENSG00000291144, OR51E1, OR51T1,
ENSG00000285498, ENSG00000229093, ENSG00000290653, TRIM6, TRIM6-TRIM34, TRIM22, OR52N2, LOC101927825, LOC124902623, DNHD1, ENSG00000285338, GVINP2, OLFML1, NLRP10, AC091053.2, AC091053.1, MIR5691, AC079296.2, AP006259.1, AC011092.3, ZBED5, ZBED5-AS1, ENSG00000286959, ENSG00000254680, INSC,
MIR6073, ENSG00000199883, SNORD14B, ABCC8, ENSG00000287898, SAA3P, SAA2, SAA1, RNA5SP334, LDHAL6A, IGSF22, NAV2-AS5, ENSG00000289944, LOC100533706, FIBIN, BBOX1, MIR8087, AL353699.1, AL035078.2, AL078612.1, ENSG00000255207, LINC02722, AC113192.3, ENSG00000255169, EHF,
AL133330.1, PAMR1, AL135934.1, AC090692.2, ENSG00000241228, MIR3973, RAG1, TRAF6, ENSG00000280331, ENSG00000255563, HNRNPKP3, MIR129-2, RPL7AP79, CD82, CD82-AS1, RPL34P22, TSPAN18, AC018716.2, AC103855.3, ENSG00000255519, LOC124902665, AC044839.2, AC068385.1, AC090589.2, AC018410.2,
SPI1, MIR4487, KF459542.1, NDUFS3, ENSG00000254780, ENSG00000254879, MIR3161, GRM5P1, LRRC55, BTBD18, CTNND1, OR5AZ1P, ENSG00000254799, MIR3162, MS4A7, MS4A14, MS4A1, AP000777.1, PTGDR2, ENSG00000279549, ENSG00000279878, RPS2P37, SCGB1D1, SCGB2A1, SCGB1D2,
AP003064.1, LRRN4CL, SNORD28, ENSG00000285388, SLC22A10, PLAAT4, AP006333.2, LINC02723, ENSG00000237363, SLC22A11, PPP2R5B, SPDYC, SLC22A20P, AP000944.1, FAUP4, MASCRNA, TALAM1, KCNK7, ENSG00000254855, TMEM151A, LOC124900311, ENSG00000256349, BBS1, MIR3163, ENSG00000179038,
CARNS1, GPR152, CABP4, ENSG00000254610, ENSG00000290995, MIR7113, ENSG00000250508, MRGPRD, LINC02953, ENSG00000255606, AP000439.3, LINC02747, DNAJB6P5, FGF4, AP007216.2, ANO1, ENSG00000279459, SHANK2-AS3, AP003783.1, ACTE1P, KRTAP5-7, ENSG00000284625, IL18BP, FOLR1, ENSG00000256007,
ARAP1-AS2, AP002761.2, AP002761.4, ENSG00000256347, PLEKHB1, DNAJB13, KCNE3, CHRDL2, ZDHHC20P3, ENSG00000279117, AP001972.2, SNORD15B, AP001189.4, GDPD4, ENSG00000254829, LINC02728, TENM4-AS1, ENSG00000254441, HNRNPCP8, MIR3166, RNU6-16P, NOX4, ENSG00000279056, AP003400.1, ENSG00000255187,
FAT3, AP003718.1, ENSG00000280379, ENSG00000278953, ENSG00000250519, GPR83, ENSG00000280167, AP000943.1, ENSG00000255666, CWC15, KDM4D, FGFR3P2, MAML2, ENSG00000255547, MMP10, ENSG00000254433, SLN, AP003123.1, LINC02550, MIR4491, POU2AF1, ENSG00000255093, HOATZ, AP001781.1, ENSG00000254450,
RNA5SP351, TEX12, LINC02764, RNU7-187P, ENSG00000227487, AP002840.2, LOC390251, ENSG00000256167, NXPE2, ENSG00000246100, APOA5, APOA1, ENSG00000280143, FXYD2, MPZL3, CD3D, AP001267.4, TTC36, AP000941.1, TREH, UPK2, HYOU1-AS1, NLRX1, LOC124900316, RNF26,
THY1, ENSG00000271022, BLID, MIRLET7A2, LOC124902828, AP001970.1, OR8G2P, OR8G7P, OR8G5, OR8D1, OR8B6P, PANX3, ENSG00000254943, KRT18P59, AP000821.1, AP001893.3, ENSG00000254607, ENSG00000279358, ENSG00000289398, BARX2, LINC02873, AP002856.3, ENSG00000224795, NTM, AP000911.1,
AP001999.2, LINC02706, LINC02714, ENSG00000255327, AC026369.2, ENSG00000256540, ENSG00000256672, WNT5B, LRTM2, AC005342.2, AC005293.1, AC005414.1, NRIP2, AC125807.2, TSPAN9-IT1, ENSG00000227081, ENSG00000236908, GAU1, KCNA6, AC005906.3, ANO2, RN7SL69P, AC005840.2, RPS20P29, AC006511.6,
RPS20P28, ENSG00000284687, AICDA, AC006581.1, ENSG00000256937, CLEC2D, CD69, CLEC9A, ENSG00000256803, LINC02617, KLRC4, ENSG00000255819, TAS2R12P, EMP1, ENSG00000214772, ENSG00000255727, RPL7P6, SOX5-AS1, FAM133GP, AC019209.2, RNA5SP354, AC023511.3, LINC02386, ENSG00000226472, ENSG00000290531,
ENSG00000256984, ENSG00000256843, ENSG00000256372, RNU6-494P, ENSG00000274293, LINC02471, ENSG00000240759, AC012038.2, DBX2, AC079906.1, AC008083.3, LOC124900322, ENSG00000257906, ATP6V1FP2, ENSG00000258051, AC024257.4, ENSG00000291295, AC020612.3, AQP5-AS1, RNU6-769P, ENSG00000271490, TMPRSS12, TMT1A, ENSG00000289695, ACVRL1,
ENSG00000257137, LINC00592, ENSG00000257649, KRT7, ENSG00000284883, KRT86, KRT89P, KRT5, KRT73-AS1, AC055716.3, AC068888.2, ENSG00000257808, NPFF, ENSG00000285692, SMUG1, RN7SL390P, MIR148B, ZNF385A, ITGA5, PPP1R1A, AC079310.1, TMT1B, ENSG00000257384, AC073487.1, SARNP,
RAB5B, MIP, ENSG00000273536, INHBC, DCTN2, AGAP2, MON2-AS1, RPL36AP41, RNU6-1009P, ENSG00000280181, LINC02454, AC107308.1, ENSG00000225422, AC073530.1, GGTA2P, NTAN1P3, RPL39P28, SAXO6, ENSG00000257818, AC020656.2, LYZ, AC090109.1, LINC02882, ENSG00000257364, KCNC2,
GLIPR1L1, AC121761.2, ENSG00000258077, ENSG00000258304, LNCOG, ENSG00000257835, ENSG00000257191, LRRIQ1, TSPAN19, ENSG00000257725, LINC02392, AC084365.1, LINC02823, LINC01619, ENSG00000257512, CRADD, CRADD-AS1, LOC105369911, AC007656.1, ENSG00000276398, ENSG00000278802, AC008055.2, ENSG00000257489, GOLGA2P5, ACTR6,
ENSG00000257994, AC012555.2, ENSG00000199415, RFX4, RIC8B, ENSG00000257545, AC007649.1, ENSG00000289344, TRPV4, MIR4497, RN7SL769P, CCDC63, LINC01404, ENSG00000229186, AC004551.1, CFAP73, AC089999.2, MIR6762, SDS, HAUS8P1, TBX3-AS1, LOC124900329, MIR620, MIR4472-2, AC125603.4,
RPL36P15, AC083806.2, AC131159.1, LINC02440, AC087863.2, AC087885.1, LOC105370024, HSPB8-AS1, RN7SKP197, AC002563.1, MIR1178, RPS20P31, RNU4-2, RNU4-1, ENSG00000289401, OASL, LOC124903037, HPD, ENSG00000257097, RSRC2, KNTC1, HCAR3, HCAR1, SNRNP35, AC068790.2,
AC068790.5, ENSG00000178882, ENSG00000279527, RNU1-104P, LOC100420116, LINC02375, ENSG00000288523, AC025160.1, TMEM132C, ENSG00000279180, AC108704.1, GLT1D1, ENSG00000277217, AC117373.1, AC117373.2, AC055717.2, ADGRD1, ENSG00000279976, ENSG00000256151, ENSG00000230294, AC140118.1, ENSG00000256209, AC137590.1, AC148477.4, ENSG00000280150,
ENSG00000280287, RNU6-327P, ENSG00000255807, ZNF268, TUBA3C, TUBA3C-DT, TPTE2-AS1, ZMYM5, ENSG00000289235, ENSG00000260131, GJB6, LINC00539, LINC00540, ENSG00000226507, LOC124903134, ENSG00000289332, LINC01053, RN7SL741P, SHISA2, AL353789.1, RBBP8P2, ENSG00000247381, FLT1, ENSG00000279393, ENSG00000224117,
ENSG00000236094, ANKRD26P4, ENSG00000270008, STARD13-AS, MAB21L1, SERTM1, NDE1P2, TRPC4, ENSG00000287477, ENSG00000228036, FREM2, ENSG00000225350, KBTBD7, ENSG00000233259, TNFSF11, ENSG00000271216, DNAJC15, AL161714.1, ENSG00000280060, NRAD1, ENSG00000235285, ENSG00000230731, ENSG00000229303, COX4I1P2, CBY2,
ENSG00000235366, SIAH3, CPB2, RN7SL700P, LINC00562, LINC00462, AL161421.1, PCDH8, ENSG00000237092, AL356295.1, AL450423.2, DIAPH3-AS1, MIR548X2, ENSG00000232380, RPS10P21, ENSG00000289644, ENSG00000178734, LINC00561, LOC124903185, AL158064.1, AL137781.1, AL445255.1, SLITRK1, AL162493.1, ENSG00000271395,
LINC00410, MIR548AS, LINC00391, RNF113B, GAPDHP22, ENSG00000270632, ITGBL1, ENSG00000234445, RNA5SP38, AL359436.1, AL161431.1, ENSG00000229792, AL163541.1, MIR8073, COL4A2-AS1, ENSG00000290808, LINC00354, SOX1-OT, SOX1, F10, GRTP1-AS1, ATP4B, LINC00552, LINC00454, ENSG00000260910,
ENSG00000257558, LOC100422528, SSBP3P5, OR11K2P, OR11P1P, RNASE12, MIR6717, RNASE8, LOC100129923, ENSG00000241035, TRAV6, TRAV8-3, TRAV13-2, TRAV12-3, TRAV26-2, TRDV3, TRAJ58, TRAJ57, TRAJ54, TRAJ53, TRAJ55, TRAJ51, TRAJ48, TRAJ47, TRAJ46,
TRAJ45, TRAJ26, TRAJ24, TRAJ23, TRAJ3, TRAJ2, TRAJ1, OR6J1, LOC100421646, ENSG00000279656, PSMB11, ENSG00000270433, MYH7, NGDN, ENSG00000157306, AP1G2-AS1, ENSG00000258887, AL136295.2, MIR7703, LOC124903413, CMA1, AL161663.2, ENSG00000287481, AL110292.1, RPS27AP4,
AL133372.3, G2E3-AS1, AL161851.2, INSM2, AL133304.2, LINC00609, NKX2-8, LINC00517, SSTR1, LOC112268136, LINC00639, ENSG00000258568, RNU6ATAC30P, LOC124903423, ENSG00000258955, ENSG00000258503, FDPSP3, RPSAP13, ENSG00000271180, TBPL2, LINC00520, OTX2, ENSG00000258592, ARMH4, LINC01500,
ENSG00000258952, LINC03033, LINC01303, RHOJ, LOC124900352, AL139022.2, MAX-AS1, RNU2-14P, LINC02324, MIR4708, ENSG00000258967, ENSG00000289180, ENSG00000280073, RPL7AP6, LOC646548, COX16, ADAM21, SYNJ2BP, SYNJ2BP-COX16, AC004817.2, AL392024.1, RN7SL586P, ENSG00000258813, ENSG00000252839, ENSG00000258376,
ENSG00000258524, VRTN, SYNDIG1L, AC005479.1, NPC2, ISCA2, ENSG00000279594, ENSG00000289918, FLVCR2-AS1, GPATCH2L, ENSG00000258301, AC007686.2, MIR1260A, RPS26P48, LOC105370586, AC022469.2, AC008056.1, ENSG00000258605, AL512791.1, AL096869.3, LINC02321, RNU7-30P, AL135818.1, CATSPERB, MIR4506,
ASB2, ENSG00000287111, LOC124903372, BDKRB2, ENSG00000258691, MIR151B, ENSG00000258504, AL157871.6, RN7SL523P, ENSG00000258666, SNORD114-23, SNORD114-22, SNORD114-21, SNORD114-28, SNORD114-29, MIR134, MIR485, MIR668, MIR382, MIR541, LINC02285, LOC124903386, AL049836.2, RN7SL472P, RNU6-244P,
LBHD2, RNU7-160P, ENSG00000246451, AL049840.5, RNU6-684P, RPS26P49, PLD4, AL928654.2, TMEM121, ENSG00000253364, ADAM6, ENSG00000282651, IGHV3-11, IGHV3-22, IGHVII-22-1, ENSG00000254045, IGHVIII-26-1, IGHV3-30, IGHV3-38, IGHV4-55, IGHV4-59, IGHV1-67, ENSG00000254134, IGHV3-79, IGHV7-81,
MIR1268A, ENSG00000259425, ENSG00000291163, MIR4508, SNORD116-2, ENSG00000224078, SNORD116-17, LINC02248, GABRG3, ENSG00000258970, AC090696.1, ENSG00000248334, GOLGA8M, PDCD6IPP2, ENSG00000291258, ENSG00000259300, AC102941.1, CHRFAM7A, WHAMMP4, ENSG00000289083, ENSG00000289397, RN7SL82P, RNU6-466P, LOC124900362, ENSG00000215296,
ENSG00000243094, GJD2, TUBAP11, ENSG00000231409, AQR, ENSG00000259280, AC013652.2, ENSG00000276107, ENSG00000278621, LOC105370787, AC021755.3, AC020658.4, ENSG00000279409, AC020658.5, ENSG00000259307, PLCB2, AC013356.2, PPP1R14D, ENSG00000285920, RNA5SP393, EHD4-AS1, ENSG00000258461, RNU6-188P, ENSG00000246283, ATP5PDP1,
RNU6-554P, SORD2P, MYEF2, ENSG00000259235, AC022467.1, RN7SL494P, RNU6-94P, AHCYP7, MIR1266, ENSG00000259301, UNC13C, RPS13P7, ALDH1A2, ENSG00000259285, AC084781.2, LOC100289091, LDHAL6B, AC092756.1, ENSG00000259750, AC037433.1, ENSG00000240163, ENSG00000273721, ENSG00000277413, ENSG00000259591, ENSG00000259466,
ENSG00000166104, GOLGA2P11, AC079328.2, LACTB, RAB8B, AC100830.3, RNU5A-1, AC093334.1, SMASR, MIR4312, ENSG00000273851, U3, AC048383.1, LINC02205, AC009434.1, THSD4-AS1, ENSG00000271072, ISLR2-AS1, AC023300.1, ENSG00000286696, UBL7, UBL7-DT, ARID3B, ENSG00000260892, CSPG4,
NRG4, ENSG00000259581, LOC101929457, LOC105370906, LINGO1-AS2, ENSG00000290664, AC104758.4, ENSG00000291296, ENSG00000290666, AC104758.2, AC090607.4, CHRNA3, ENSG00000238166, RPL21P116, AC021483.2, ENSG00000259642, AC015871.4, FDPSP9, ENSG00000279719, ENSG00000258010, ARNT2-AS3, AC023302.2, AC103858.1, ENSG00000259692, ENSG00000289703,
ADAMTS7P1, ENSG00000259637, ENSG00000259315, ENSG00000279758, AC022558.2, AC024270.3, AC103876.1, ENSG00000291028, AC048382.6, ENSG00000285667, AC012291.2, MIR548AP, AGBL1, ENSG00000259560, MED28P6, ENSG00000259569, LINC01586, ENSG00000260275, ENSG00000259699, LINC00928, ANPEP, AC124248.2, PRC1-AS1, PRC1, AC091544.4,
ENSG00000258741, AC106028.3, ENSG00000258527, ENSG00000258971, AC009432.1, AC107976.1, LETR1, AC012409.4, ENSG00000259275, ENSG00000259340, ENSG00000259664, AC015722.1, AC022523.1, LRRC28, ENSG00000259341, SPATA41, ENSG00000259430, AC015712.4, ENSG00000272639, AC090907.3, ENSG00000259755, AC090164.3, AC140725.1, MIR1302-10, WASH3P,
WASIR2, AL023882.1, AL031008.1, AC009041.1, AC120498.10, ENSG00000260991, ENSG00000279930, CCDC154, AL133297.1, LOC105371046, ENSG00000278987, MAPK8IP3-AS1, MIR3177, AL031717.1, IGFALS, BRICD5, DNASE1L2, AC009065.1, MIR3677, AC106820.3, MIR6768, SNORA3C, EIF1P4, AC004233.3, GREP1,
RNU1-125P, ZSCAN10, ENSG00000228146, MEFV, MIR6126, AC006111.1, ENSG00000262471, SRL, RN7SL850P, AC026458.2, VPS51P1, ENSG00000270440, ENSG00000287340, ABAT, AC007221.1, RNA5SP404, ENSG00000261810, ENSG00000280153, PRM2, MIR548H2, ENSG00000260488, AC109597.2, ENSG00000262801, ENSG00000262235, LINC02130,
LINC03107, AC026401.1, AC026401.2, ENSG00000260405, ENSG00000279410, AC009152.1, AC009152.3, ENSG00000259929, NOMO2, RNU6-1340P, LOC124903658, ENSG00000259925, ENSG00000263237, DCUN1D3, LOC107984888, MIR3680-1, ENSG00000260395, AC099482.2, AC099482.1, CCNYL7, CHP2, ENSG00000279756, AC008731.1, LOC102723536, LOC100128079,
RNY1P10, ENSG00000271623, ENSG00000271495, PAWRP2, CD19, ENSG00000260908, LOC101928215, ENSG00000284649, ENSG00000289080, LOC101928188, ENSG00000290680, ENSG00000289181, AC009133.3, C16orf54, AC012645.2, AC106782.5, MYL11, ENSG00000280137, CTF2P, AC009088.3, AC009088.2, ENSG00000289930, AHSP, AC074050.4, ENSG00000261800,
LOC105371200, TP53TG3GP, ENSG00000261239, LOC100421259, ABCC11, AC026470.2, ENSG00000262950, AC007861.2, ENSG00000280131, AC027348.1, ENSG00000279842, CNEP1R1, ACTG1P16, MIR6771, AC007728.3, ENSG00000261190, AC009039.1, AC026462.5, AC026462.4, AC007497.1, AC007347.1, LINC02140, LOC105371272, AC106738.1, IRX6,
SLC6A2, ENSG00000278928, AC009102.2, AC026461.3, MT1E, MT1M, MIR138-2, AC012181.2, RPL23AP91, ADGRG5, DRC7, AC018552.2, CNGB1, RNU6-103P, ENSG00000259864, LINC00922, ENSG00000261234, AC012325.1, CDH5, ENSG00000260650, CA7, AC044802.2, ENSG00000289164, PSMB10, DPEP2NB,
ENSG00000261864, ENSG00000260441, AC099521.1, ENSG00000260459, AC099314.1, AC009137.1, ENSG00000279569, ENSG00000279815, ENSG00000279122, ENSG00000261348, SNORD71, PKD1L3, HP, HPR, ENSG00000260664, ENSG00000279591, AC116667.1, HCCAT5, ENSG00000261458, CTRB1, AC009163.6, GABARAPL2, RN7SKP233, VAT1L, ENSG00000279129,
AC027279.2, AC009148.1, ENSG00000279681, ENSG00000279294, LOC101928417, MIR3182, AC009063.1, CEDORA, RNA5SP432, AC040169.4, KCNG4, AC025280.1, ZDHHC7, CIBAR2, LINC00311, AC092377.1, GINS2, MIR1910, RNU1-103P, AC092723.3, ENSG00000268473, FOXC2, AC009108.2, LINC02188, AC130467.1,
AC093519.2, AC136285.2, ENSG00000243705, LOC124903750, AC010536.3, AC010536.2, ENSG00000270385, CA5A, PIEZO1-AS1, AC010538.1, AC129507.3, AC087392.5, LOC101927727, ENSG00000235361, AC144836.1, ENSG00000262777, TLCD2, SERPINF2, ENSG00000279040, ENSG00000280280, MIR1253, hsa-mir-1253, AC027796.1, NCBP3, P2RX1,
AC087292.1, VMO1, SLC52A1, ENSG00000262495, AC087500.2, SMIM48, LOC105371509, PITPNM3, ENSG00000274114, ENSG00000290366, AC027763.2, NEURL4, SPEM2, SAT2, KCNAB3, ENSG00000262730, SLC25A35, ENSG00000289984, LOC124903916, CCDC42, AC027045.2, DHRS7C, AC005291.2, AC015908.4, RNU6-1065P,
AC084167.1, MYOCD, AC005304.1, AC005863.1, LOC105371559, AC002553.1, AC093484.4, SNORD65, LOC124903940, CCDC144A, ENSG00000266302, ENSG00000290698, TNFRSF13B, LINC02090, AC055811.3, AC020558.6, ENSG00000273948, ENSG00000274836, ENSG00000154874, ENSG00000291090, FOXO3B, ZNF286B, AC107982.2, SLC5A10, ENSG00000263934,
EPN2-AS1, MIR1180, AC015726.1, AC087393.2, UBBP4, AC131274.1, ENSG00000264970, ENSG00000264431, ENSG00000265453, SYPL1P2, TBC1D3P5, LGALS9, AC061975.1, SEBOX, VTN, AC010761.3, SNORD4A, SNORD4B, SNORD42A, AC010761.1, ENSG00000264066, LOC101927018, AC024267.5, AC104564.5, AC104984.3,
AC104984.1, ENSG00000264538, ATAD5, TEFM, ENSG00000265743, AC138207.9, ENSG00000264148, ENSG00000266865, LOC107984974, ENSG00000265798, ENSG00000265118, RN7SL45P, RNU6ATAC7P, AC007923.4, SUZ12, ENSG00000263369, ENSG00000290975, RHBDL3, ENSG00000280245, SPACA3, AC003687.1, ASIC2, AC024614.4, CCL2, ENSG00000264174,
AC022903.1, AC004223.2, UNC45B, AC015911.2, CCL16, ENSG00000275688, CCL15, ENSG00000275944, CCL3-AS1, CCL3, DHRS11, LOC101929494, RNA5SP440, FBXO47, ARL5C, STAC2, ENSG00000265460, ZPBP2, MED24, ENSG00000264488, KRT10, KRT20, KRT40, KRTAP1-1, KRTAP2-2,
KRTAP4-2, KRTAP9-1, KRTAP9-8, KRTAP17-1, KRT19, KRT42P, RNA5SP442, KLHL10, AC099811.1, COASY, AC100793.4, WNK4, RNU6-1137P, RNU6-470P, ENSG00000237888, ASB16, AC003043.2, LOC124904153, RNA5SP443, PLEKHM1, LINC02210, LINC02210-CRHR1, ENSG00000264589, MAPT-IT1, CR936218.2,
CR936218.1, ENSG00000262539, MIR5089, AC040934.1, AC018521.7, AC004477.2, HOXB2, AC103702.1, HOXB-AS4, ENSG00000279036, NGFR-AS1, TAC4, ENSG00000249176, AC002401.1, AC015909.3, COL1A1, TMEM92, CHAD, AC021491.4, CACNA1G-AS1, WFIKKN2, LINC02071, AC005823.1, ENSG00000267452, RN7SKP14,
AC007638.1, AC015912.1, AC007114.2, ENSG00000279281, MSI2-AS1, AC015845.2, MIR4736, RNU1-108P, MIR4729, MIR21, WFDC21P, NACA2, TLK2, MARCHF10-AS1, ENSG00000264813, ENSG00000125695, GH2, AC127029.2, MIR5047, MIR3064, ENSG00000271779, LINC02563, RNA5SP444, CACNG5, ENSG00000279361,
LOC101928045, LRRC37A16P, LINC01482, KCNJ16, ENSG00000230258, LINC02097, ENSG00000288605, LOC105371887, ENSG00000266501, AC032019.1, AC125421.1, LINC02074, AC103809.1, RNA5SP448, ENSG00000236770, OTOP3, AC022211.3, ENSG00000228007, RECQL5, SAP30BP, AC087289.1, ENSG00000267426, AC015802.5, ST6GALNAC1, LOC105371899,
ENSG00000280122, AC111182.2, MIR4316, DNAH17, AC022966.1, CEP295NL, AC100788.1, MIR4739, LINC02078, MIR1268B, CARD14, LOC101928855, AC127496.3, AC127496.2, MIR1250, ENSG00000260005, ENSG00000185168, ENSG00000263154, LINC03048, MIR4740, PPP1R27, ENSG00000262831, AC145207.6, AC132872.3, CD7,
ENSG00000279744, ENSG00000262147, AP001178.3, LOC105371956, EMILIN2, ENSG00000289061, MYOM1, RNU6-831P, ENSG00000266153, TMEM200C, LOC121725015, AP001021.3, MIR4317, AP005202.1, LRRC30, LOC112577592, AC006566.1, RN7SL50P, TOMM20P3, AP001531.1, AP005432.1, TXNDC2, LINC01254, ENSG00000267773, ADGRA3P1,
PPIAP56, CIDEA, ENSG00000267199, ENSG00000279275, AP005131.2, AP005131.3, MIR4526, RPL36AP49, MIR320C1, MIR133A1, ENSG00000283084, LINC02958, ENSG00000287611, ENSG00000266520, ENSG00000266549, TTR, ENSG00000280380, CCDC178, DTNA-AS1, AC116447.1, MIR3929, AC023043.4, MIR924HG, AC087683.2, LINC00907,
MLECP1, RNY4P37, ENSG00000279829, ENSG00000279366, ENSG00000278983, ENSG00000279250, ENSG00000266905, SNORD58A, SMUG1P1, ENSG00000267717, AC016383.1, ENSG00000280098, RPSAP57, MIR4529, ENSG00000267325, LINC01416, AC009271.1, WDR7, LINC-ROR, AC027097.2, ENSG00000267396, ALPK2, RAX, AC016229.1, AC010776.3,
RNU6-567P, ENSG00000267597, SERPINB5, SERPINB2, AC007948.1, MIR5011, ENSG00000264699, AKR1B10P2, AC090337.1, ENSG00000264845, AC119868.2, ENSG00000279221, ENSG00000266304, ENSG00000278971, ENSG00000289131, AC079070.1, AC090398.1, DIPK1C, CNDP1, AC015819.5, ENSG00000264116, LOC107985177, LINC01893, AC103808.1, AC103808.5,
ENSG00000266312, AC027575.2, ENSG00000279433, LINC01029, KCNG2, ENSG00000282508, GZMM, PRSS57, ELANE, AC005379.1, AC005391.1, AC004528.1, ENSG00000290166, ENSG00000267736, RPS15P9, ENSG00000279009, ONECUT3, LOC100288123, ENSG00000275468, MIR4321, TMPRSS9, AC005944.1, AC005262.2, ENSG00000279599, SMIM24,
ENSG00000267436, GIPC3, RAX2, ATCAY, SHD, LRG1, ENSG00000267385, AC005339.1, AC005594.1, ENSG00000267484, PLIN3, TINCR, FUT5, ACSBG2, ENSG00000280394, MIR6790, AC008760.2, C3, ENSG00000269680, ENSG00000283679, FCER2, EVI5L, AC010336.2, AC010336.6, ZNF177,
ZNF562, ENSG00000291231, AC008759.3, ENSG00000266978, ZGLP1, S1PR5, MIR4748, MIR199A1, MIR6793, TSPAN16, MIR7974, ENSG00000278897, ZNF442, ENSG00000230310, ZNF791, ZNF490, WDR83, AC010422.2, GNG14, KLF1, ENSG00000279044, AC005546.1, ENSG00000267582, MIR181D, MIR181C,
C19orf67, SMIM46, AC011509.3, AC011509.1, AC008569.1, PTGER1, OR7C2, SYDE1, EPHX3, MIR1470, CYP4F3, ENSG00000291059, ENSG00000267517, ENSG00000269243, HSH2D, KLF2-DT, ENSG00000280332, PLVAP, TMEM221, ENSG00000279300, ENSG00000269145, FKBP8, TM6SF2, ENSG00000267629, YJEFN3,
CILP2, ENSG00000267178, BNIP3P10, ENSG00000269154, BNIP3P20, AC074135.2, ZNF675, BNIP3P39, ZNF254, AC092279.1, AC020905.1, AC093074.1, ERVE-5, AC005394.1, AC007795.1, AC008991.1, RNA5SP470, ENSG00000267014, AC007786.4, ENSG00000288072, RN7SKP22, WDR88, ENSG00000268751, ENSG00000271049, ENSG00000269811,
ENSG00000279971, MIR6887, MIR5196, FFAR1, SBSN, ETV2, COX6B1, ENSG00000226510, PRODH2, OVOL3, AC016590.1, AC016590.4, AC008395.1, AC011479.3, AC011479.4, RASGRP4, LGALS4, AC008982.2, SYCN, ENSG00000213926, LOC100129935, LGALS14, AC118344.1, ENSG00000237118, ENSG00000271299,
B3GNT8, ENSG00000269800, AC243967.3, POU2F2, ENSG00000254887, MIR4323, CXCL17, ENSG00000230558, PSG4, L34079.2, L34079.3, ZNF235, CEACAM20, CEACAM22P, ENSG00000279095, MIR8085, APOE, ENSG00000224916, APOC4, AC011481.1, GIPR, DMWD, RSPH6A, NANOS2, NOVA2,
IGFL4, ENSG00000269637, AC093503.2, AC008635.1, AP2S1, SLC8A2, ENSG00000278999, ELSPBP1, PLA2G4C-AS1, SACK1E, RASIP1, LOC105372432, TULP2, NTF4, AC008687.3, ENSG00000283663, SLC6A16, GFY, MIR5088, MIR4750, IZUMO2, ENSG00000289950, TMEM277P, KLK6, SIGLEC7,
ENSG00000268849, ENSG00000290859, CD33, CLDND2, NKG7, ENSG00000269580, SIGLEC5, FPR1, AC018755.5, ZNF577, ZNF649-AS1, ZNF350-AS1, MIR6801, ZNF701, ZNF468, AC010328.1, ZNF702P, BIRC8, VN1R103P, MIR371A, MIR372, MIR373, LOC124904767, MIR371B, CACNG7,
CACNG8, TTYH1, ENSG00000235181, LILRB1, LILRP2, TNNT1, GARIN5B, SSC5D, SBK3, ZNF784, AC008735.1, AC010525.1, NLRP4, GALP, EDDM13, ENSG00000274777, ZNF548, ENSG00000269533, ZNF530, ZNF671, ZSCAN1, LOC124904784, A1BG, RNU6-1337P, LOC105373352,
ENSG00000228799, AC144450.1, AC093390.2, ENSG00000289608, AC018685.1, LOC105373390, AC019118.2, AC019118.1, AC010907.2, ENSG00000228585, LINC01871, U91324.1, ENSG00000235665, ENSG00000289191, LOC105373411, AC093904.4, LOC105373418, AC104794.5, ENSG00000270488, MIR4429, CDK8P1, MIR4262, LOC124906141, MIR3125, LOC100506474,
NBAS, LOC105373440, ENSG00000231031, MYCNUT, MSGN1, AC012065.1, AC115619.1, TDRD15, AC012506.1, AC012506.3, ENSG00000279526, MFSD2B, SF3B6, AC012073.1, MIR1301, ENSG00000224220, ENSG00000217643, ENSG00000268412, OTOF, KCNK3, AC013472.2, AC104695.3, ENSG00000227938, ENSG00000230118, RNA5SP90,
BIRC6-AS2, AC007378.1, ENSG00000290100, PIRAT1, AC009229.1, CDKL4, LOC100419512, LOC101929667, AC009413.2, LINC01913, LINC01914, VDAC1P13, ENSG00000286796, ENSG00000277809, LINC01833, ENSG00000274547, ENSG00000225156, RN7SKP119, LOC100506235, LHCGR, ENSG00000279956, ENSG00000238165, NRXN1-DT, ENSG00000224344, RNU6-997P,
ENSG00000235937, TSPYL6, ENSG00000228108, PRORSD1P, LOC100129434, ENSG00000228590, RPL26P13, ENSG00000237522, COMMD1, ENSG00000242735, LOC124906013, MIR5192, AC093159.1, RN7SL18P, RPS20P9, LINC00309, ENSG00000288932, LOC105374769, AC012370.1, AC007403.1, LINC01812, AC017083.2, TIA1, PCYOX1, SFXN5,
ENSG00000279181, BOLA3, BOLA3-DT, MOB1A, ENSG00000279201, ENSG00000234521, AC005041.3, EVA1A-AS, AC110614.1, ENSG00000229385, LRRTM1, ENSG00000182814, ENSG00000246575, RNF181, ENSG00000288858, ENSG00000203363, AC012511.1, MRPL35, ENSG00000288734, IGKJ5, ENSG00000290104, LOC107985911, ENSG00000213355, ANKRD20A8P, TEKT4,
MAL, ENSG00000233850, ENSG00000288960, ASTL, FER1L5, AC092636.1, RNA5SP101, ENSG00000270748, FAHD2B, ENSG00000279791, VWA3B, AC018690.1, AC092168.2, ENSG00000230140, LOC107985789, LINC01870, IL1R2, IL33R, LOC124908058, LINC01831, ENSG00000234177, AC012360.2, ENSG00000226905, SLC5A7, ENSG00000271284,
BUB1, LOC105373554, ACOXL-AS1, AC068491.3, MIR4435-2HG, RPL34P8, NT5DC4, IL1A, PSD4, ENSG00000234174, RABL2A, RPL23AP7, SCTR, CFAP221, RPL17P15, LINC01823, ENSG00000286481, ENSG00000270815, AC012508.1, AC012508.2, RNU6-395P, ENSG00000204399, AC068483.1, ENSG00000291116, ENSG00000231240,
GPR148, ENSG00000204434, LOC100859919, ENSG00000290902, AC010974.1, VDAC2P4, MANEALP1, AC114763.2, RN7SKP286, AC078851.1, RRN3P4, AC092652.2, AC023128.1, ENSG00000276706, ENSG00000279876, AC018678.1, ENSG00000232238, ENSG00000289474, ENSG00000231079, ENSG00000228236, TNFAIP6, AC012066.2, AC011901.1, KCNJ3, AC061961.1,
AC096589.1, ENSG00000213189, MIR6888, AC009487.1, AC009487.3, AC062022.2, EIF3EP2, B3GALT1-AS1, MIR4774, ENSG00000213981, ENSG00000289413, LOC100129456, HOXD12, ENSG00000237053, ENSG00000225808, MIR3128, PLEKHA3, TTN, RNU7-104P, ENSG00000234663, LOC124900540, DUSP19, AC009315.1, ENSG00000224323, ENSG00000227227,
ENSG00000224063, ENSG00000226553, ENSG00000290089, STAT4-AS1, ENSG00000213946, ENSG00000278406, ENSG00000232658, ENSG00000235218, LINC01821, AC010983.1, AC114760.2, ENSG00000230482, AC020550.2, RFTN2, SEPHS1P6, AC004464.1, ENSG00000237166, ENSG00000290906, BICD1P1, SCYL2P1, CDK15, KIAA2012-AS1, SNORD70, SNORD70B, KRT8P15
